Organism: Homo sapiens
Source: Enrichr library lncHUB lncRNA Co-Expression
Set type: genes whose expression correlates most with the named gene across public RNA-seq samples
Resource: https://amp.pharm.mssm.edu/lnchub/

Genes (100):
- ADAM20 (ADAM metallopeptidase domain 20)
- AGO2 (argonaute RISC catalytic component 2)
- AGO3 (argonaute RISC catalytic component 3)
- ALMS1 (ALMS1 centrosome and basal body associated protein)
- ANKRD36 (ankyrin repeat domain 36)
- ANKRD36B (ankyrin repeat domain 36B)
- ANKRD61 (ankyrin repeat domain 61)
- ARHGAP5 (Rho GTPase activating protein 5)
- ARID2 (AT-rich interaction domain 2)
- ATAD2B (ATPase family AAA domain containing 2B)
- BAZ2B (bromodomain adjacent to zinc finger domain 2B)
- BIRC6 (baculoviral IAP repeat containing 6)
- BRWD1 (bromodomain and WD repeat domain containing 1)
- CPLANE1 (ciliogenesis and planar polarity effector complex subunit 1)
- DGKH (diacylglycerol kinase eta)
- DNAH14 (dynein axonemal heavy chain 14)
- EBLN2 (endogenous Bornavirus like nucleoprotein 2)
- ELOA3BP (elongin A3 family member B, pseudogene)
- ELOA3DP (elongin A3 family member D, pseudogene)
- ELOA3P (elongin A3, pseudogene)
- FAM227A (family with sequence similarity 227 member A)
- FAT3 (FAT atypical cadherin 3)
- FSIP2 (fibrous sheath interacting protein 2)
- GCNT7 (glucosaminyl (N-acetyl) transferase family member 7)
- GDAP2 (ganglioside induced differentiation associated protein 2)
- GJA9 (gap junction protein alpha 9)
- GPR52 (G protein-coupled receptor 52)
- H2BC14 (H2B clustered histone 14)
- H4C5 (H4 clustered histone 5)
- HAPSTR1 (HUWE1 associated protein modifying stress responses)
- HOOK3 (hook microtubule tethering protein 3)
- INO80D (INO80 complex subunit D)
- LCOR (ligand dependent nuclear receptor corepressor)
- MAK (male germ cell associated kinase)
- MBD5 (methyl-CpG binding domain protein 5)
- MGA (MAX dimerization protein MGA)
- MTX3 (metaxin 3)
- NOTCH2NLA (notch 2 N-terminal like A)
- OCLM
- OR2B2 (olfactory receptor family 2 subfamily B member 2)
- PBOV1 (prostate and breast cancer overexpressed 1)
- POMK (protein O-mannose kinase)
- POU5F2 (POU domain class 5, transcription factor 2)
- PRSS48 (serine protease 48)
- RBM12B (RNA binding motif protein 12B)
- RBM15 (RNA binding motif protein 15)
- RC3H1 (ring finger and CCCH-type domains 1)
- REV3L (REV3 like, DNA directed polymerase zeta catalytic subunit)
- RGPD5 (RANBP2 like and GRIP domain containing 5)
- RGPD6 (RANBP2 like and GRIP domain containing 6)
- RGPD8 (RANBP2 like and GRIP domain containing 8)
- RO60 (Ro60, Y RNA binding protein)
- SHPRH (SNF2 histone linker PHD RING helicase)
- SLC60A2 (solute carrier family 60 member 2)
- SMG1 (SMG1 nonsense mediated mRNA decay associated PI3K related kinase)
- SPATA12 (spermatogenesis associated 12)
- SPDYE1 (speedy/RINGO cell cycle regulator family member E1)
- SPDYE5 (speedy/RINGO cell cycle regulator family member E5)
- TAS2R13 (taste 2 receptor member 13)
- TAS2R19 (taste 2 receptor member 19)
- TAS2R20 (taste 2 receptor member 20)
- TAS2R3 (taste 2 receptor member 3)
- TAS2R30 (taste 2 receptor member 30)
- TAS2R31 (taste 2 receptor member 31)
- TAS2R4 (taste 2 receptor member 4)
- TAS2R43 (taste 2 receptor member 43)
- TAS2R46 (taste 2 receptor member 46)
- TAS2R50 (taste 2 receptor member 50)
- TNRC6B (trinucleotide repeat containing adaptor 6B)
- TSHZ2 (teashirt zinc finger homeobox 2)
- TULP4 (TUB like protein 4)
- TYW5 (tRNA-yW synthesizing protein 5)
- UBN2 (ubinuclein 2)
- USP34 (ubiquitin specific peptidase 34)
- USP45 (ubiquitin specific peptidase 45)
- VPS13B (vacuolar protein sorting 13 homolog B)
- WDPCP (WD repeat containing planar cell polarity effector)
- WDR74 (WD repeat domain 74)
- ZBED6 (zinc finger BED-type containing 6)
- ZBTB20 (zinc finger and BTB domain containing 20)
- ZBTB37 (zinc finger and BTB domain containing 37)
- ZMYM2 (zinc finger MYM-type containing 2)
- ZNF124 (zinc finger protein 124)
- ZNF236 (zinc finger protein 236)
- ZNF286A (zinc finger protein 286A)
- ZNF407 (zinc finger protein 407)
- ZNF451 (zinc finger protein 451)
- ZNF460 (zinc finger protein 460)
- ZNF518A (zinc finger protein 518A)
- ZNF519 (zinc finger protein 519)
- ZNF587B (zinc finger protein 587B)
- ZNF644 (zinc finger protein 644)
- ZNF678 (zinc finger protein 678)
- ZNF717 (zinc finger protein 717)
- ZNF724 (zinc finger protein 724)
- ZNF805 (zinc finger protein 805)
- ZNF81 (zinc finger protein 81)
- ZNF852 (zinc finger protein 852)
- ZNF91 (zinc finger protein 91)
- ZSCAN23 (zinc finger and SCAN domain containing 23)

Set: EPN2-AS1
